# DPYSL3

Organism: Homo sapiens
Source: miEAA, miRTarBase mature

microRNAs (12):
- hsa-miR-155-3p
- hsa-miR-197-3p
- hsa-miR-218-5p
- hsa-miR-26b-5p
- hsa-miR-3667-3p
- hsa-miR-3685
- hsa-miR-375-3p
- hsa-miR-423-3p
- hsa-miR-4297
- hsa-miR-4738-5p
- hsa-miR-5581-5p
- hsa-miR-5586-5p
